Organism: Homo sapiens
Source: miEAA, NPInter mature

microRNAs (5):
hsa-miR-152-3p, hsa-miR-3529-5p, hsa-miR-372-3p, hsa-miR-379-3p, hsa-miR-520d-5p

microRNA set: CTB-60E11.4
